Organism: Homo sapiens
Source: Harmonizome dataset GeneSigDB Published Gene Signatures
Set type: PubMedID
Association: gene-PubMedID associations by PubMedID of publication reporting gene signature
Measurement: association by data aggregation

Genes (76):
ADGRG6, ADM, ASPM, BCL11A, BIRC5, BUB1, CA9, CCL13, CCNB2, CCNE2, CDC25A, CDCA7, CENPA, CHGB, COL9A3, CP, CPLX2, CTSV, DIAPH3, DSG1, DUSP9, EXO1, FADS2, FDCSP, FGB,
FGG, FOXM1, GGH, GSTA3, H1-1, HMGB3, IL6, KCNH2, KCNK5, KIF14, KIF20A, KIF2C, KRT1, LORICRIN, LY6D, MAD2L1, MAGEA1, ME1, MELK, MMP1, MMP12, MMP9, NEK2, NMU, NUSAP1,
PCDH8, PCP4, PCSK1, PFKP, PHGDH, PIR, PLAAT1, PRAME, PRC1, PROM1, PTX3, RAB6B, RRM2, S100A7, S100A8, S100A9, SCG3, SLC6A14, SOX11, SPAG5, TK1, TRIP13, TTYH1, VGF, VGLL1,
ZNF367

Gene list: 17205517-Top100PoorPrognosisGenes
Study: PMID:17205517
Link: http://genesigdb.org/genesigdb/signaturedetail.jsp?signatureId=17205517-Top100PoorPrognosisGenes
